GO term: intracellular oxygen homeostasis
Species: Danio rerio
Database: Gene Ontology annotations
Description: A homeostatic process involved in the maintenance of a steady state level of oxygen within a cell.
Identifier: GO:0032364
Synonyms: cellular oxygen homeostasis
Parent terms: is a intracellular chemical homeostasis
Aspect: biological process
Evidence codes: IBA biological aspect of ancestor; IMP mutant phenotype

Genes annotated directly (3):
- hif1al2 (hypoxia inducible factor 1 subunit alpha, like 2): involved in, IBA
- foxo4 (forkhead box O4): acts upstream of or within, IMP PMID:37240290
- epas1a (endothelial PAS domain protein 1a): involved in, IBA
